Organism: Mus musculus
Source: miEAA, miRTarBase mature

microRNAs (2):
- mmu-miR-26a-5p
- mmu-let-7b-5p

microRNA set: Kctd7
